eugenol
Homo sapiens, DSigDB

Evidence: text mining of abstracts

Genes named with it (9):
- NFKB2 (nuclear factor kappa B subunit 2): PMID 19851710, 24732112, 20075264, 21658309, 24377653
- CYP2C8 (cytochrome P450 family 2 subfamily C member 8): PMID 22946548, 24144396, 22686307, 22686307, 20036707
- BCL2 (BCL2 apoptosis regulator): PMID 21382956, 20537511, 21939359, 20434464, 24377653
- TNF (tumor necrosis factor): PMID 20639367, 24099633, 22775297, 20043298, 24732112, 20075264
- SLC7A1 (solute carrier family 7 member 1): PMID 22198554, 19288216, 24564854, 23934054, 20104265, 20730965
- CASP3 (caspase 3): PMID 23239856, 22194320, 21656368, 24292926, 21044050, 20537511
- LDHA (lactate dehydrogenase A): PMID 22126019, 21656368, 22610610, 20104265, 21105912
- VTRNA1-1 (vault RNA 1-1): PMID 20152883, 24327902, 24358880, 23791894, 24384226, 22426238
- LCN1 (lipocalin 1): PMID 23264268, 24375415, 24031751, 21941919, 23625419
